Organism: Homo sapiens
Source: miEAA, NPInter mature

microRNAs (5):
- hsa-miR-182-3p
- hsa-miR-19b-1-5p
- hsa-miR-31-5p
- hsa-miR-454-3p
- hsa-miR-489-3p

microRNA set: RP11-19G24.2
